Phenotype: pulmonary arteriovenous malformation
Species: Mus musculus
Database: Mouse Genome Informatics, Mammalian Phenotype annotations of single-gene genotypes
Description: abnormal communications between the pulmonary arteries and the pulmonary veins, or between a bronchial artery and the pulmonary vein
Identifier: MP:0010480
Synonyms: PAVM; pulmonary arteriovenous fistula
Parent terms: is a abnormal pulmonary artery morphology; is a abnormal pulmonary vein morphology; is a arteriovenous malformation

Genes whose perturbation gives this phenotype (1):
- Mgp (matrix Gla protein): Mgp<tm1Kry>/Mgp<tm1Kry> PMID:21765215
